Organism: Arabidopsis thaliana
Source: Gene Ontology annotations
Aspect: biological process
Evidence codes: IMP mutant phenotype

Genes annotated directly (1):
- AT5G63370 (Protein kinase superfamily protein): acts upstream of or within, IMP PMID:23404887

GO term: regulation of (1->3)-beta-D-glucan biosynthetic process
Any process that modulates the frequency, rate or extent of the chemical reactions and pathways resulting in the formation of (1->3)-beta-D-glucans.
Identifier: GO:0032953
Synonyms: regulation of 1,3-beta-glucan anabolism; regulation of 1,3-beta-glucan biosynthesis; regulation of 1,3-beta-glucan formation; regulation of 1,3-beta-glucan synthesis
Parent terms: is a regulation of beta-glucan biosynthetic process
Regulates: regulates (1->3)-beta-D-glucan biosynthetic process
